mood disorder
Homo sapiens, Rat Genome Database disease ontology annotations

A cognitive disorder that involves a disturbance in mood as the predominant underlying feature.

Identifier: DOID:3324
Synonyms: affective disorder; affective disorders; episodic mood disorder; mood disorders
Parent terms: is a cognitive disorder
Child terms with annotated genes: depressive disorder (454); bipolar disorder (181)
Further genes annotated only to more specific terms: 546
Evidence codes: EXP inferred from experiment; IAGP association of genotype and phenotype; IEP expression pattern; ISO sequence orthology; ISS sequence or structural similarity

Genes annotated directly (13):
- AVPR1B (arginine vasopressin receptor 1B): IAGP PMID:23962971
- ADCY8 (adenylate cyclase 8): EXP from CTD PMID:19691954
- SST (somatostatin): EXP from CTD PMID:25600109
- BDNF (brain derived neurotrophic factor): treatment, IEP PMID:34078872
- AMBP (alpha-1-microglobulin/bikunin precursor): EXP from CTD PMID:29987918
- SLC6A4 (solute carrier family 6 member 4): EXP from CTD PMID:19878141
- RARA (retinoic acid receptor alpha): IEP PMID:19596122
- DCTN1 (dynactin subunit 1): EXP from CTD PMID:19136952
- SAT1 (spermidine/spermine N1-acetyltransferase 1): IAGP PMID:21152090
- NR3C1 (nuclear receptor subfamily 3 group C member 1): EXP from CTD PMID:29921868
- POLG (DNA polymerase gamma, catalytic subunit): ISO PMID:16619054; ISS from MouseDO
- HCN1 (hyperpolarization activated cyclic nucleotide gated potassium channel 1): ISO PMID:22884333
- C3 (complement C3): IEP PMID:17321106

Shown not to apply (2):
- ADCY9 (adenylate cyclase 9): no association, IAGP PMID:11840511
- AVPR1B : no association, IAGP PMID:23962971
